Organism: Escherichia coli K-12 MG1655
Source: iModulonDB, dataset precise278
Method: independent component analysis of an RNA expression compendium
Expression variance explained: 0.02%

Member genes:
- iraP (b0382): anti-adaptor protein for sigma(S) stabilization [Translation, ribosomal structure and biogenesis]
- ydcI (b1422): putative DNA-binding transcriptional repressor YdcI [Transcription]
- gltP (b4077): glutamate/aspartate : H(+) symporter GltP [Energy production and conversion]

iModulon: ydcI-KO iModulon
Function: Accounts for ydcI knock-out
Category: Genomic Alterations
